Organism: Rattus norvegicus
Source: miEAA, TransmiR Transcription factors precursor

microRNAs (2):
rno-mir-212, rno-mir-132

microRNA set: Mecp2
